Macrocephaly
Homo sapiens, Enrichr library GeDiPNet 2023

Set type: genes associated with a disease
Resource: http://gedipnet.bicnirrh.res.in/

Genes (338):
ABCC9, ACADM, ACADVL, ACAN, ACER3, ACSL4, ADK, ADNP, AFF2, AGGF1, AGTR2, AKT1, AKT3, ALG13, ALKBH8, AMER1, ANK3, ANKH, ANTXR2, AP1S2, APC, APC2, ARHGEF6, ARID1B, ARSB,
ARX, ASPA, ASXL2, B3GALNT2, B3GLCT, B4GALT1, B4GALT7, B4GAT1, BBS1, BICD2, BLTP1, BMP2, BMPR1A, BRAF, BRWD3, C12orf57, CACNA1E, CAMK2G, CAMTA1, CC2D2A, CCDC22, CCDC28B, CCND2, CCNK, CDCA7,
CDK13, CEP120, CHD1, CHD3, CHD4, CHD8, CHRNA7, CLCN4, CLCN7, CNKSR2, COG4, COL2A1, COL4A1, CRADD, CRPPA, CSF1R, CUL4B, CWC27, D2HGDH, DAG1, DEAF1, DHCR24, DICER1, DIPK1A, DIS3L2,
DLG3, DLL3, DMD, DNMT3A, DNMT3B, DPYD, DVL1, DVL3, DYNC2H1, DYNC2I1, DYNC2I2, EDN1, EED, EIF2B1, EIF2B2, EIF2B3, EIF2B4, EIF2B5, EML1, ERMARD, ETFA, ETFB, ETFDH, EXT2, EZH2,
FAM111A, FBN1, FGFR1, FGFR2, FGFR3, FH, FKRP, FKTN, FLI1, FMR1, FOXN1, FOXP1, FRMPD4, FTSJ1, FZD2, GABBR2, GCDH, GDI1, GHR, GJA1, GLI3, GNAI3, GNAQ, GNAS, GPC3,
GPC4, GRIA3, GUSB, H1-4, HCFC1, HDAC4, HDAC6, HELLS, HEPACAM, HERC1, HES7, HEXB, HOXD13, HRAS, HSD17B4, HUWE1, IDS, IDUA, IFT80, IFT81, IGBP1, IGF2, IHH, IL1RAPL1, INPP5E,
INPPL1, IQSEC2, ITCH, KCNJ1, KCNJ8, KDM5C, KIF22, KIF7, KLLN, KMT2E, KPTN, KRAS, L1CAM, L2HGDH, LAMB1, LARGE1, LBR, LFNG, LRP2, LRP4, LRP5, MACROH2A1, MAN2B1, MAP2K1, MAP2K2,
MECP2, MED12, MESP2, MGAT2, MID2, MITF, MLC1, MOCS1, MOCS2, MPDZ, MSX2, MTM1, MTOR, MYMK, NF1, NFIA, NFIB, NFIX, NKX3-2, NLRC4, NLRP3, NONO, NOTCH2, NRAS, NRXN3,
NSD1, NXN, OBSL1, ODC1, OFD1, OPHN1, PAK3, PCGF2, PDSS1, PEX1, PEX10, PEX11B, PEX12, PEX13, PEX14, PEX16, PEX19, PEX2, PEX26, PEX3, PEX5, PEX6, PHF6, PIGA, PIGN,
PIGT, PIK3CA, PIK3R2, PITX1, PLCB4, PLG, POC1A, POLE, POLR3A, POMGNT1, POMGNT2, POMK, POMT1, POMT2, PPP1CB, PPP2R5D, PTCH1, PTCH2, PTCHD1, PTDSS1, PTEN, PTHLH, RAB39B, RAC1, RAF1,
RIPPLY2, RIT1, RNF125, RNF135, ROR2, RPGRIP1L, RPL5, RPS6KA3, RUNX2, RXYLT1, SDHB, SDHC, SDHD, SEC23A, SEC23B, SEC24D, SERPINH1, SETD2, SH2B1, SHANK3, SHOC2, SHPK, SIM1, SIX2, SLC26A2,
SLC29A3, SLC2A1, SLC2A10, SLC35D1, SLC9A7, SMARCB1, SMS, SNX10, SNX14, SON, SOS1, SOST, SOX9, SPRED1, STEEP1, STRADA, SUFU, SUMF1, SUZ12, SYN1, SYP, TBC1D7, TBL1XR1, TBX15, TBX6,
TCF12, TCIRG1, TET3, THRA, TMCO1, TMEM216, TMEM67, TNFRSF11A, TNFRSF11B, TNFSF11, TONSL, TRIM37, TRIP11, TRPS1, TSPAN7, TUBB3, TWIST1, UBE2A, UBE3A, UPF3B, USP27X, USP9X, WASHC5, WDR35, WDR81,
WNT5A, XYLT1, YME1L1, ZBTB20, ZBTB24, ZBTB42, ZDHHC9, ZIC1, ZMPSTE24, ZNF41, ZNF469, ZNF711, ZNF81
